Gene list: GOBP_GLUTATHIONE_BIOSYNTHETIC_PROCESS
Species: Homo sapiens
Database: MSigDB 2026.2.Hs, GO biological process
Description: glutathione biosynthetic process
Exact source: GO:0006750

Members (9):
- GCLC (glutamate-cysteine ligase catalytic subunit)
- GCLM (glutamate-cysteine ligase modifier subunit)
- GGT1 (gamma-glutamyltransferase 1)
- GSS (glutathione synthetase)
- HAGH (hydroxyacylglutathione hydrolase)
- MGST2 (microsomal glutathione S-transferase 2)
- NFE2L2 (NFE2 like bZIP transcription factor 2)
- SLC1A1 (solute carrier family 1 member 1)
- SLC1A2 (solute carrier family 1 member 2)
